Organism: Homo sapiens
Source: Probes & Drugs

Targets (5):
- ACHE (acetylcholinesterase (Yt blood group)): inhibitor; covalent; biochemical pActivity 5.4; cellular pActivity 5.35
- BCHE (butyrylcholinesterase): inhibitor; covalent; biochemical pActivity 7.4
- CHRNE (cholinergic receptor nicotinic epsilon subunit): biochemical pActivity 5.05
- FAAH (fatty acid amide hydrolase): biochemical pActivity 4.85
- MARK4 (microtubule affinity regulating kinase 4): biochemical pActivity 5.17

Compound: rivastigmine
